THAP12 (THAP domain containing 12)
Homo sapiens, ChEA3 tissue library, retina

Content: genes co-expressed with the factor in samples of this tissue

Co-expressed genes (300):
TMEM128, ACADM, ORC3, COMMD2, ELMOD2, POT1, GTF2B, VTA1, KLHL9, TBPL1, ACP1, MED7, YAE1, BRF2, CETN3, ACTL6A, RWDD3, MTX2, TMEM216, ZNF32, FASTKD2, SRP9, ZNF189, DCLRE1A, ANAPC13,
MSANTD4, CLNS1A, PRIMPOL, SRSF8, TAF7, LAMTOR3, EIF3F, DNAJC19, METTL18, TMEM167A, THAP9, ANKRD49, AASDHPPT, ACTR6, RBMXL1, TMCO1, OSGEPL1, FAM114A2, RBIS, TIGD7, ELP1, PEX3, ZNF322, ZNF10, EIF3E,
ING3, NARS2, KGD4, DCTN6, SDHAF3, ABHD13, PLGRKT, YEATS4, LZIC, THYN1, ADH5, PIGF, ERMARD, INTS9, ZBTB26, PNRC2, METTL9, C11orf58, RCBTB2, NDUFAF4, SLC35A1, RPL7, TMEM126B, RAMAC, ZBED8L,
RCHY1, ASTE1, HNRNPLL, BBS10, TMEM168, GPX7, ZNF214, E2F6, DYNC2LI1, CYP39A1, PPP2R3C, OCIAD1, ANXA9, BTF3L4, FANCF, ZBED8, PDCL3P4, C3orf38, HSF2, RBP1, RPL30, KBTBD7, SMIM19, ATP8A1, FPGT,
SS18L2, COMMD10, RBM4, GSPT2, ATP5F1C, MRPL47, EBAG9, HCRTR2, JKAMP, MRPS31, IFT70B, RNF139, GSTA4, NELL2, WDR35, VDAC3, RMI1, ESD, BNIP1, MRPL50, CDKN1B, HELQ, TTC12, NFYB, MRPS18C,
DPY19L4, HPF1, GDF11, ZBTB9, SLC71A1, NUS1P2, VPS41, NTAQ1, AASDH, TBC1D14, ANAPC10, RPS13, IFT122, COQ5, SNX4, RANBP6, RPL35A, CYCSP34, ZBTB5, CHMP5, ZNF22, SEPHS1, ZSCAN21, RSPH14, CGRRF1,
ZNF680, ZKSCAN4, TRAM1L1, ACAD8, TMEM18, WDR82, UBE2D1, RP11-468E2.1, CNIH1, MIER3, NFU1, SCYL2, FAM149B1, RPA2, ATP5PB, UNC50, MAGEH1, ZNF436, RP11-611L7.2, PRMT9, IMPA1, PEX2, OSBPL11, NDUFS3, PSMC6,
UBE2E1, ZSCAN26, SLC6A15, KCND2, PLEKHH1, SMIM20, PLAG1, MYCL, BOD1, AC011043.1, ERCC8, TSPYL4, MRPS14, ANKMY2, METTL14, MORN2, ZNF627, CDC20P1, HACL1, ABCA11P, ATP2C1, ARV1, ZBTB6, RNF2P1, KLHL7,
COG3, GLDC, TAF9B, MRPL1, IFT52, MICU2, SCAND3, PRUNE1, EIF4A2, MEST, ATAD1, ORC5, STOX1, ZNF664, RPL22, THNSL1, DENND2A, ZNF140, RNF5, PLPP5, MED30, PJA2, CHCHD7, RNF130, RPS27A,
ATG4C, ING4, ZNF502, ZNF12, ALG6, TADA1, NME5, RPL34, NSA2, CRADD, EAPP, MATCAP2, UBE2R2, MARCHF7, ASF1A, C8orf48, SLC16A9, FIG4, EFCAB7, ALG5, HSBP1, TMX2, RPL15, IDI1, DUSP16,
DYNLT2B, ACRBP, RPS3A, PEX7, TMEM254, RP11-572P18.1, TDRP, PLPP6, TSPAN5, ANKRD46, LZTFL1, CAAP1, CRBN, CCDC126, CWC15, LMBRD1, MTRES1, CASD1, RP11-677M14.5, SRSF3, ZBED5, NAALAD2, IL11RA, EXOC1, USPL1,
MINDY3, PWWP3B, CFAP90, MMUT, LDAH, KRTCAP3, RP11-137N23.1, MIOS, RELN, SLC16A1, CBX3, GNPAT, GFM2, HNRNPK, MAD2L1BP, STX18, SETDB1, ACTR10, TRMT10A, DRAM2, TRAPPC13, MED4, RPL24, ZNF138, AC024937.4
